Gene list: HCMV Infection
Species: Homo sapiens
Database: Enrichr library Reactome Pathways 2024
Set type: genes taking part in a curated pathway
Resource: https://reactome.org/download-data

Genes (259):
CHMP2B, IRS1, UL147, UL146, NUP210, RPS23, RPL35, UL7, RL9A, H2AC4, TUBA8, TUBB4B, H2AC21, TUBB3, CHMP4C, SEH1L, UL114, CHMP2A, TUBB1, MVB12A, TRX2, USH2A, EED, UL82, TUBA1A,
H2AC20, CHMP3, CHMP4B, CHMP1A, NUP37, UL79, NUP85, UL96, UL92, RPL23A, NCOR2, TUBB2B, UL144, NUP54, TSG101, AAAS, HDAC3, UL99, H2BC11, US33A, DYNC1H1, UL83, NUP205, UL147A, TUBA4B,
H2BC14, DUT, VPS28, NUP58, UL26, RBBP4, UL95, UL121, RAE1, GN, US28, NUP133, H2BC13, CVC1, H2AC1, RL11, POM121, UL54, VPS25, NUP42, UL103, US18, US24, H2AC12, US20,
UL111A, RL10, HH5 STRAIN MERLIN COMPLETE GENOME, H2BC3, RNA4.9, H4C1, TPR, TBL1XR1, UL120, UL74, H3C8, GL, RPS15, UL35, EGFR, RPL12, UL36, TRX1, TUBA3E, RL8A, DYNC1LI2, US30, TBL1X, CHMP7, RANBP2,
TUBAL3, UL37, RBBP7, DYNC1I1, TRM1, TRX-CAT1-2, UL130, NUP155, UL52, DAXX, RPL13A, H2BC15, VPS4A, HELI, H2BC26, H3C15, CVC2, CHMP4A, TUBB2A, UL148, UBAP1, US32, DYNLL2, TUBA1C, UL25,
UL38, RPS11, PCSK2, UL27, UL17, VPS37C, TARBP1, US34A, UL78, H2BC9, ELK1, RPL10, RPS16, SCP, GH, UL34, UL44, NUP214, UL117, UL88, H2BC1, H2AC18, UL31, RPS15A, VPS36,
H2BC21, US26, UL112/UL113, DYNC1LI1, UL124, UL15A, H2BC4, UL102, TUBA4A, UL119/UL118, NCOR1, UL22A, RRM1, UL123, UL133, UL98, PCSK1, RPS20, UL91, UL41A, UL32, NUP35, PML, TUBB4A, US34,
GPS2, DYNLL1, DBP, RPL8, UL132, UL47, UL94, H2AC7, NUP88, H2AC14, UL104, H2AC25, GB, UL71, H2BC12, TUBA3C, RPS3, UL131A, UL138, PPP1R3A, RPL11, HNRNPK, H2BC5, CD46, RPL26,
CHMP6, TUBB6, H2BC17, DYNC1I2, NUP153, UL43, RPS18, POM121C, TRIM28, MVB12B, VPS37D, NUP160, SEC13, RPL23, UL122, UL9, US22, NFKB1, VPS37A, TUBB8, NUP107, UL69, UL70, TUBB8B, NUP188,
RPL5, NUP98, UL76, UL80, H2AC6, UL97, VPS37B, H2AC11, SUZ12, NUP50, NUP93, RPS14, UL48, UL87, RL1, US23, TRS-TGA2-1, RPS29, SNF8, CEBPD, TUBA1B, UL21A, NUP62, CBX1, CREB1,
EZH2, UL84, ITGB1, NUP43, US16, H2BC18, RPL4, NDC1, US27
